Organism: Caenorhabditis elegans
Source: WormEnrichr library GO Molecular Function GeneRIF
Set type: genes linked to the term through PubMed papers that mention both

Genes (35):
sumv-1 pha-4 pinn-4 lin-4 dapk-1 let-502 sydn-1 ssup-72 mys-2 elli-1 rhgf-2 elt-2 daf-12 ida-1 fkh-9 cdk-8 cdk-9 snpc-4 psr-1 dao-5 daf-2 let-7 mab-3 pinn-1 daf-16
rft-2 csr-1 rft-1 gld-2 cki-1 rde-8 rsr-2 gld-3 skn-1 vit-2

Set: 5'-3' RNA polymerase activity (GO:0034062)
